lateral meningocele syndrome
Caenorhabditis elegans, Alliance of Genome Resources disease annotations

A syndrome characterized by facial anomalies, hyperextensibility, hypotonia, and meningocele-related neurologic dysfunction that has material basis in heterozygous mutation in the NOTCH3 gene on chromosome 19p13.12.

Identifier: DOID:0111343
Synonyms: Lehman syndrome; LMNS; LMS
Parent terms: is a autosomal dominant disease; is a meningocele; is a syndrome; is a Multiple Abnormalities
Evidence codes: IEA electronic annotation

Associated genes (1):
- lin-12 (lin-12/Notch intracellular domain): implicated via orthology, IEA based on NOTCH3 (Hsa)
